# mitotic DNA damage checkpoint (GO:0044773)

Organism: Caenorhabditis elegans
Source: WormEnrichr library GO Biological Process 2018
Set type: genes annotated to a Gene Ontology biological process

Genes (13):
- R02C2.1 (Protein kinase domain-containing protein)
- eme-1 (Crossover junction endonuclease MUS81;ERCC4 domain-containing protein)
- zyg-8 (Serine/threonine-protein kinase zyg-8)
- mus-81 (Crossover junction endonuclease MUS81)
- mre-11 (Double-strand break repair protein mre-11)
- chkr-2 (non-specific serine/threonine protein kinase)
- msh-2 (DNA mismatch repair proteins mutS family domain-containing protein)
- msh-6 (DNA mismatch repair protein)
- him-6 (RecQ-like DNA helicase blm-1)
- tipn-1 (Protein TIPIN homolog)
- hus-1 (Checkpoint protein)
- hpr-9 (Cell cycle checkpoint control protein;Cell cycle checkpoint protein hpr-9)
- chk-2 (Serine/threonine-protein kinase chk-2)
